Disease: retinitis pigmentosa 1
Species: Mus musculus
Database: Alliance of Genome Resources disease annotations
Description: A retinitis pigmentosa that has material basis in mutation in the RP1 gene on chromosome 8q12.
Identifier: DOID:0110390
Synonyms: RP1; RP1-RELATED CONDITION; RP1-RELATED DISORDERS; RP1-RELATED RECESSIVE RETINOPATHY; RP1-RELATED RETINAL DYSTROPHY
Parent terms: is a autosomal dominant disease; is a autosomal recessive disease; is a retinitis pigmentosa
Evidence codes: IEA electronic annotation; TAS traceable author statement

Associated genes (1):
- Rp1 (retinitis pigmentosa 1 (human)): implicated, TAS (Rp1<tm1Jnz>) PMID:11960024; TAS (Rp1<m1Jdun>) PMID:25088982 | implicated via orthology, IEA based on RP1 (Hsa)
